Uveitis, Posterior
Homo sapiens, DisGeNET, all sources

UMLS: C0042167
Class: Disease or Syndrome

Score 0.1 to 0.3 (7):
CCL5 BIRC3 IGH BCL10 MALT1 FOXP1 NOD2

Score below 0.1, mostly text-mined (17):
CFH, HLA-A, HLA-B, ACE, HLA-DQA1, HLA-DRA, HLA-DRB1, ICAM1, IL10, PROC, RBP3, STAT3, TNF, IL17D, BLTP1, RBM45, IL27
